Organism: Mus musculus
Source: miEAA, miRTarBase mature

microRNAs (1):
- mmu-miR-206-3p

microRNA set: Hhip
